Disease: Familial Partial Lipodystrophy, Type 2
Species: Homo sapiens
Database: DisGeNET, all sources
UMLS: C1720860
Class: Disease or Syndrome

Score 0.3 or more (7):
- LMNA (lamin A/C)
- PPARG (peroxisome proliferator activated receptor gamma)
- AKT2 (AKT serine/threonine kinase 2)
- CAV1 (caveolin 1)
- LIPE (lipase E, hormone sensitive type)
- PLIN1 (perilipin 1)
- CIDEC (cell death inducing DFFA like effector c)

Score 0.1 to 0.3 (1):
ZMPSTE24

Score below 0.1, mostly text-mined (8):
- INSR (insulin receptor)
- CCND3 (cyclin D3)
- DPP4 (dipeptidyl peptidase 4)
- HNF4A (hepatocyte nuclear factor 4 alpha)
- LEP (leptin)
- LPL (lipoprotein lipase)
- ITM2A (integral membrane protein 2A)
- SOST (sclerostin)
